Hip dysplasia, Beukes type ORPHA:2114
Homo sapiens, Enrichr library Orphanet Augmented 2021

Set type: genes associated with a disease
Resource: http://www.orphadata.org/

Genes (101):
EIF2A ZCRB1 YAE1 TMEM14C DDX50 ADH5 TXNDC9 SMIM30 COPS4 MRPL39 MRPL1 NDUFAB1 PEX3 RWDD4 FH DNAJC19 NARS1 NDUFAF1 NDUFA12 ANAPC13 VBP1 ALDH9A1 EIF2B3 UFSP2 MTX2
MOCS2 POLR2K COPS8 USO1 NFU1 PSMC2 MRPS31 MMADHC MDH1 CNBP AK6 GLO1 ESD FASTKD2 GNPAT MRPL32 POMP FBXO8 MRPL33 PSMB1 ERLEC1 MRPL47 IER3IP1 OCIAD1 HPF1
MRPL50 NDUFA8 UQCRC2 FAM114A2 GPN1 RIOK2 OSTC NDUFAF2 MRPS9 ATP5PO PRKRA THYN1 NDUFV2 DRG1 RTCB ORC3 INTS12 ARL1 DLD SUCLA2 CCDC25 MRPL15 DDX1 ASNSD1 RAB28
NOAZFP PSMD14 TIPRL DARS1 SMIM20 MRPL35 GHITM CISD1 TMEM126A KGD4 ARL14EP MRPS35 BCAS2 PLRG1 NDUFB3 SRP54 CWC15 NDUFS4 BDH2 RDH14 MCEE AIMP1 MMUT HIBADH PWP1
TTC1
